Organism: Homo sapiens
Source: DSigDB
Evidence: ChEMBL activity

Targets (2):
- HPGD (15-hydroxyprostaglandin dehydrogenase): Potency 4466.8 nM
- CYP2C9 (cytochrome P450 family 2 subfamily C member 9): Potency 316.2 nM; AC50 316.23 nM

Compound: NSC292213
